Organism: Homo sapiens
Source: Enrichr library DisGeNET
Set type: genes associated with a disease
Resource: https://www.disgenet.org

Genes (24):
- CCL2 (C-C motif chemokine ligand 2)
- TNFRSF1A (TNF receptor superfamily member 1A)
- WDHD1 (WD repeat and HMG-box DNA binding protein 1)
- SFTPD (surfactant protein D)
- CRP (C-reactive protein)
- CCR2 (C-C motif chemokine receptor 2)
- IL1B (interleukin 1 beta)
- IL4 (interleukin 4)
- IL1RN (interleukin 1 receptor antagonist)
- PTX3 (pentraxin 3)
- IL1R1 (interleukin 1 receptor type 1)
- IL1A (interleukin 1 alpha)
- CEL (carboxyl ester lipase)
- MBL3P (mannose-binding lectin family member 3, pseudogene)
- MBL2 (mannose binding lectin 2)
- IL10 (interleukin 10)
- AKR1A1 (aldo-keto reductase family 1 member A1)
- PARP9 (poly(ADP-ribose) polymerase family member 9)
- IL6 (interleukin 6)
- CLEC7A (C-type lectin domain containing 7A)
- TNF (tumor necrosis factor)
- CYP51A1 (cytochrome P450 family 51 subfamily A member 1)
- SLC27A5 (solute carrier family 27 member 5)
- TNFRSF1B (TNF receptor superfamily member 1B)

Gene list: Invasive Pulmonary Aspergillosis
